Organism: Homo sapiens
Source: ChEA3 tissue library, pancreas
Content: genes co-expressed with the factor in samples of this tissue

Co-expressed genes (299):
FRZB, CRISPLD1, IGFBP2, SAT1, LRAT, WDR86, CLIC6, CBLIF, PLCL1, HOXB1, IGDCC3, HOXA1, SOX21, C2orf69P3, HOXA4, SERPINF1, CLIC5, LL22NC03-24A12.9, ITM2A, GFRA1, RARB, PPP1R3B, CIMIP2B, MARCKS, CFAP77,
C1QL2, MAP3K19, BCAM, GSTA3, IGF2, EMID1, PCDH19, RBM46, ISX, PDE11A, DRC1, TEX26, SULT1C4, NRXN3, TMEM47, SBK1, TLCD4, GLB1, FOXA1, ADGRL3, NEFL, HOXC4, PLTP, LRCH2, GATA4,
CIMAP3, GALM, ARHGAP42P2, SOX2, BMP3, ARID3A, ST8SIA2, DBX1, TTC29, TUBB2B, HABP2, F8A2, FREM2, HS3ST4, SYNPR, SP8, FIGNL2, SLC15A2, GALNT16, FOXJ1, DMRT3, SOX3, HOXC5, CADM4, SMTNL2,
AUTS2, HES1, ANKRD66, ADAMTS7, CNGA4, ARMC3, WDR38, HS6ST2, CFAP126, SPAG6, MSI1, MANBA, ZMAT3, RHOU, DYNLT5, CPZ, SOX11, ARID3B, HEY2, AGR3, LAMA1, AC104131.1, CPXM1, VANGL2, PLD3,
GUCA1A, LHFPL1, NPY5R, SERPINF2, MOXD1, TMEFF1, TEKT2, WFDC2, VWCE, HEPH, NEUROD4, TMEM178A, GPC4, AC096582.8, MYCL, AC009336.19, KREMEN1, P2RX4, DCAF12L1, FAM181A, SEMA6A, DSC2, FAM171A2, CCDC60, SDK2,
ZFP36L2, ZNF532, PRMT2IP, FRAT1, PLPPR3, KDM6B, KLHL13, DPYSL5, LRRN1, LLGL1, ELAPOR2, RAD1P2, RP5-961K14.1, EFS, LRRC4B, WFIKKN1, NCK2, RASSF9, ZMYM3, TSPAN18, QPRT, CRABP1, HOXD1, HES5, BRSK1,
GATA6, CFAP276, APOE, SPMIP6, EBF4, PCDHB5, DDAH2, HIC2, CADM3, GRIN3B, SALL1, C22orf31, PRM1, KEL, NATD1, ABHD17AP6, CFAP100, ZNF703, SSBP3, COL4A5, SLC17A8, ACKR3, FGB, MAN2B1, FAM131B,
HOXA5, CCDC8, CPT1C, KDM6A, ACSS3, TMEM74B, RIMS4, BRD3, PCDHGB4, ZBBX, RPRM, ZFP36L1, WDTC1, OLFML3, VIPR2, AMBP, COL26A1, HOXD3, GPC2, CRACD, AKAP14, AMHR2, EFNB3, PPP6R2P1, PLEKHG1,
APBA2, GAL3ST4, FSTL1, SLC22A23, SLITRK2, EVL, ANKRD53, GPR37, MFAP2, PURG, AC138647.1, GPBAR1, KRTAP1-3, TMEM114, TYRO3, GAL3ST3, MGAM, GLCCI1, KIF21B, RP11-344E13.1, LEF1, TSPAN6, HOXD4, DIPK2A, CTD-2521M24.10,
NAV2, SHROOM2, CLDN6, ART5, RP11-104C4.4, PRR5-ARHGAP8, SSC4D, PCDHB2, DPY19L3, AMOT, TSC22D3, PRKG2, LINGO1, CASK, ECE1, SOX1, RAB11FIP4, PBXIP1, POU3F4, ZNF474, RCOR2, EPSTI1, ZNF423, RBPMS, IFT140,
NDNF, NR2F6, KRTAP21-1, NELL2, FAM216B, MAP3K8, IRF2BPL, FRMD4A, PHOX2B, HNRNPA0, SERPINA11, RFX3, HEY1, TRAV18, KCNT2, LRIG3, GDF15, ANOS1, DCAF5, OLFM3, CFAP91, PPFIBP2, GCNT1, NLGN4X, CD276,
DIO1, LRRC73, C20orf202, CDO1, ZNF764, KCNMB4, PBX1, EFEMP2, GDF3, WDR49, DLL1, NHLH2, MKRN4P, CDKN2B, PHC1, ADD3, PXDN, CD300A, AGPAT4, RBM20, ITIH1, STX7, IGF2BP1, MVB12B

Transcription factor: MAF (MAF bZIP transcription factor)
